# Dyschromia and Vitiligo

Organism: Homo sapiens
Source: Enrichr library PheWeb 2019
Set type: genes mapped to variants associated with a trait
Resource: http://pheweb.sph.umich.edu/

Genes (31):
- EFHB (EF-hand domain family member B)
- GAP43 (growth associated protein 43)
- PPP2R5C (protein phosphatase 2 regulatory subunit B'gamma)
- PDE1C (phosphodiesterase 1C)
- CRYL1 (crystallin lambda 1)
- NEUROD1 (neuronal differentiation 1)
- HNMT (histamine N-methyltransferase)
- MAFB (MAF bZIP transcription factor B)
- KCNS3 (potassium voltage-gated channel modifier subfamily S member 3)
- TIMELESS (timeless circadian regulator)
- PRR5-ARHGAP8 (PRR5-ARHGAP8 readthrough)
- XYLT1 (xylosyltransferase 1)
- SPEN (spen family transcriptional repressor)
- ARHGAP8 (Rho GTPase activating protein 8)
- CERKL (CERK like autophagy regulator)
- KCNIP4 (potassium voltage-gated channel interacting protein 4)
- IRX1 (iroquois homeobox 1)
- LSM5 (LSM5 homolog, U6 small nuclear RNA and mRNA degradation associated)
- EFNA5 (ephrin A5)
- ST6GAL2 (ST6 beta-galactoside alpha-2,6-sialyltransferase 2)
- RPF2 (ribosome production factor 2 homolog)
- MAST4 (microtubule associated serine/threonine kinase family member 4)
- GTF3C6 (general transcription factor IIIC subunit 6)
- AMD1 (adenosylmethionine decarboxylase 1)
- GAB4 (GRB2 associated binding protein family member 4)
- DLL1 (delta like canonical Notch ligand 1)
- HIBADH (3-hydroxyisobutyrate dehydrogenase)
- OPRPN (opiorphin prepropeptide)
- CPT1A (carnitine palmitoyltransferase 1A)
- MUC7 (mucin 7, secreted)
- AMTN (amelotin)
